NFATC3 (human)
Homo sapiens, Enrichr library TRANSFAC and JASPAR PWMs

Set type: genes with a predicted binding motif of a transcription factor near the promoter
Resource: http://jaspar.genereg.net/html/DOWNLOAD/

Genes (113):
ACOT9, ARHGDIA, ARL6, ARNT2, ASMT, BID, C18orf32, C3orf52, CAPN14, CASTOR1, CCDC6, CCDC88C, CDHR2, CLEC11A, COG6, COL25A1, COL6A6, CTCF, DDX1, DDX4, DLG2, DNAJB7, EPHB2, FAM133B, FN1,
FPR2, GOPC, GPR22, GRAMD4, GRIP1, GSTZ1, GTF2B, GYS1, GZMB, H1-7, H2AB1, H2AB3, IL20RB, INPP5K, ITGB8, KCNA5, KCND2, KIAA1549L, KRTAP22-2, KRTAP6-3, LMNTD1, LOC388630, LOC643008, LRATD1, LRRC17,
MEF2C, MFSD1, MOCS2, MOXD1, MPP4, MRPL58, MYO1B, NCALD, NCOA7, NFKBIZ, NLRP4, NMUR2, NPLOC4, NPPB, NSUN3, NSUN6, NUDT6, OIP5, OSBP, PDK4, PDX1, PGPEP1L, PLEKHA4, PPP2R3C, PRRX1,
QTRT2, RAB36, RCSD1, RGMA, RPGR, SDHB, SEMA3F, SEPSECS, SERTAD4, SGCG, SLC7A6OS, SLFN12, SMAD5, SNAP23, SNX16, SPANXA1, SPANXA2, SPANXB1, SPANXC, SPANXD, SRSF3, TLK2, TMEM121B, TMEM168, TMEM18,
TNF, TRPC3, TSNAX, UBE2E1, UGT2B10, UTP14C, VPS39, WDR82, XPNPEP2, ZKSCAN5, ZNF134, ZNF343, ZSCAN16
